Organism: Mus musculus (genes given as human orthologs)
Source: Harmonizome dataset Allen Brain Atlas Adult Mouse Brain Tissue Gene Expression Profiles
Set type: tissue
Association: gene-tissue associations by differential expression of gene across tissues
Measurement: gene expression by in situ hybridization

High expression (629):
ZNF449, NCF1, NOL9, GMPPB, CRYGN, RHBDD3, L3MBTL4, OSTF1, HPN, DDX10, FITM2, HIBCH, ERICH1, TXNRD1, ABHD17A, CEP295, ZNF689, IL13RA2, DMP1, JAK1, CPM, ITGA9, TLE5, NDUFC2, SPIRE2,
EIF4E, RBAK, ESRP2, HGSNAT, MAEA, WDR59, UPP2, CALR, ANKRD9, DDX56, MRPL16, LYG2, CHCHD7, TMEM126B, EMID1, RABGEF1, LMBRD1, TIMM8A, DPYSL3, TTC23, SUPT4H1, CCSER2, UBE4A, TSEN15, POLG2,
LGMN, GEMIN8, RRN3, TMEM86B, MTAP, MTA3, NOP14, EIF1AX, POLH, CHD9, TRADD, TTC36, DIAPH1, AP1M1, KIF6, CXCR3, PRPF8, TAPT1, C1orf159, ANO10, MUC5B, NSRP1, PARD3B, COQ10A, SMC1A,
LRRC26, KCNRG, PMS2, ITGB1BP2, STAR, GLRX, SFTPC, ZNF605, CLIC3, SLC37A4, PKN3, NECTIN4, IGSF10, TRAPPC1, UFD1, SNRNP25, ABCC10, PHOSPHO1, FCHSD2, ABCA1, HARS1, MAP7D2, PHTF1, PRDX5, ZDHHC3,
TBC1D5, NDUFB6, NME1, TUFM, SLC7A2, EEF1AKMT2, CIT, C2CD2, EIF3B, KLK14, SNRPD1, MRM1, ARHGAP9, MYADML2, SAP30L, CCDC124, GOLPH3, TAL2, TDP2, MOB2, ORAI1, SAT1, CAPZB, HDDC2, RNASEH2C,
MAGEA11, NIF3L1, GSR, NINJ1, TNFSF13B, PTPMT1, EPC2, HSDL1, ORC1, SAMM50, KLHL6, TYW1, CHPF, ITGA2, MSANTD1, HAPSTR1, THG1L, GTPBP3, PPIG, TRIAP1, TRPM2, CD55, GEMIN7, SYT3, CAST,
PRAP1, CDX4, CIDEC, PAQR4, TNK2, SMCO2, HIF1AN, BET1L, KCNJ14, FBXL15, KNOP1, MPHOSPH9, TPD52L3, NECAP1, ZNF212, LMAN2, MRPL47, SSBP1, PFN3, CMC1, NKIRAS1, EDEM3, NT5C3B, CPEB1, ATP5MG,
RAMAC, COX7A2L, NEFH, IL40, NARS1, DFFA, RPF1, SPR, TIMM10, RPGRIP1L, HMGXB4, GEM, ARFGEF1, NABP1, SLC41A2, KHK, CAD, TSKS, MYOM2, GORAB, CCDC191, MMS22L, GDAP2, GIP, MIPOL1,
KLHDC9, COQ6, GHITM, TCF15, SLC60A2, PPP3R2, GPR34, AP4E1, FBXO40, ZNF454, LRP12, PCDHGB5, NCBP3, ABCA5, RAB3A, PTH, ZMYM1, SLC25A25, PHIP, DOK3, BCL2L13, XAF1, TSC22D3, WDR19, FGF18,
ST13, DTNB, WWP1, CYREN, AP4B1, MARK1, RAB3GAP1, ZNF146, H1-6, MRPS18A, SARM1, AP5Z1, RADX, C1orf116, THRSP, HNRNPH2, SCAMP1, DTX3L, PLAU, CPEB3, C5orf63, CACYBP, USP20, FAM120B, TEX35,
RUVBL1, RASSF10, CFL2, NIPBL, CFAP70, PDRG1, CEP152, HELQ, MGAT3, GANC, ASXL2, WNK4, ACP1, DPCD, HECTD1, BAZ2A, MMP1, RSL1D1, WTAP, ZDHHC1, CST8, RWDD1, MYO6, HAS3, C9orf72,
ATP5MF, UFM1, IVD, CEP250, TRAPPC3, ATP8A2, PACRG, SKA2, EAF1, C5orf47, MRPL22, TEX30, FGD1, CEP290, ANXA9, APOBEC2, BCAS1, PRMT9, FBLN7, UBE2L6, MTRES1, INKA1, CCDC110, PSMD6, SERF2,
PCYOX1L, PDE12, CFAP184, PIDD1, PKLR, NOP10, GBP2, HCCS, MED21, DIPK1B, VGLL2, ABCA9, HSPB2, PDCD6IP, NDUFA8, VPS41, WDFY3, TFE3, ASB13, CAPNS1, WDFY2, TRAPPC12, FERMT3, RND3, HERPUD1,
LRPPRC, POLR1F, GPR39, TRIM38, HIGD2A, SPA17, TMEM87A, TUBB2A, CCDC198, MPHOSPH8, PRRT3, BTBD2, DEF6, FAM8A1, PTCD3, PEX5L, ZC3HC1, PRIMPOL, RPP30, SERPINE1, WDR7, SRP19, RAPGEF1, TMEM185A, CMPK2,
BLVRA, ATXN2, TGM1, THNSL1, B3GALT5, WNK1, MPC2, ZGRF1, GRIN2D, RBM41, AP3B2, SMIM19, AGTR2, FAM228A, SEC14L4, GXYLT1, PTHLH, COPS9, IKBKG, CLU, CCDC85B, UQCRHL, C18orf32, HAUS3, TAF3,
CFAP107, ZMAT1, NPHS1, SHISAL2B, ENTPD7, ABCF2, STAM, MRPL37, INTS2, ITPR2, NT5C1A, ZWINT, PUS7L, ZFP62, ZNF367, NCAPH2, XDH, TRMT10A, SULT2B1, SCO1, PMP22, TEX26, SLC35F3, SENP5, PC,
CCDC102A, ABCA6, SURF2, DIS3L, PGAP4, GPR68, NIPA1, KCNJ10, ELAC2, GIMAP1-GIMAP5, AHNAK2, FAM13C, UTS2, DQX1, TMEM102, ZNF274, SGF29, HOXC10, MDH1, BLZF1, FRAT2, TREX2, BPIFC, CENATAC, SLC9A7,
PLEKHM2, SIMC1, SPARCL1, PPP1R3G, UBR7, FUNDC2, PARVA, P2RX6, POLRMT, TUFT1, TNFAIP3, LGI3, SAXO6, FBXL18, PRCP, NDUFA9, POLI, C6orf47, COASY, AGTPBP1, USP25, NRG3, SOCS5, CLEC6A, BATF3,
LPCAT2, SEM1, PHKG2, C3orf62, ESYT1, IP6K3, ORC5, GPR107, TFEB, CGNL1, FGF17, EMC7, PARP2, LAYN, ECI2, VSX1, GBF1, GAL3ST1, TCHP, CHST6, HSPB8, UPK3BL1, KIZ, ZNF420, CGRRF1,
PLCD4, SPP1, PROSER1, ATP5MK, KIF3A, ACSL5, ANGPTL4, XK, CDA, TTLL1, XKR6, LBH, PIGO, ZNF398, CALHM4, NAT9, MCU, MUTYH, LCORL, TRMT10B, SHROOM4, CPA2, PSMD12, P2RY2, STK39,
HMCN1, POLR1E, TMEM207, HSPB1, ASPRV1, WARS2, SCRN3, GSC, SLC19A2, DNAJC15, ANGEL1, LOC101928991, EIF3L, MVB12A, SSTR3, ASB10, TGFBRAP1, CCDC70, CCDC126, HR, ASXL1, SDF2, TTC33, CFAP20, NACC2,
TNKS, CAVIN3, CNOT11, ECHS1, PARG, KLF8, FES, SPATA21, STK32A, KCTD10, LZTS2, PALS1, POLA1, GLRB, CARD9, CHD6, IRAK3, DCAF15, NDUFV1, CD2AP, DDHD2, NSD1, DDX49, KLHL27, HAGHL,
MRPL17, GLYAT, HPD, KLHL40, ELMOD2, TIGAR, RPS18, RAD23A, RMP64, PLA2G12A, HAT1, SHCBP1, NOG, SMIM20, IZUMO3, ANKRD16, AIP, MRPL46, SIRT1, KCTD8, TRABD, BUD23, C2orf80, IL12RB2, HSPB6,
ORC3, MRM3, RHOBTB1, NAE1, SCRG1, IREB2, TRIM16, RCBTB1, SIRT2, WDTC1, SKIC2, EVPL, DLAT, LYNX1, SLC10A6, PSMD5, POLR2B, CASP14, ARL16, RNF223, RGP1, GYG1, CISD3, SPDYA, ITPRIP,
TULP1, AK8, ARMC3, ARHGEF6, CCDC9B, EIF1AD, AP1AR, TNS1, NICN1, ACSS2, MYDGF, SNIP1, BCHE, ITGA3, LGALS1, ZFP30, HTRA4, AGBL4, PDCD2, HBP1, TM2D1, HMOX2, JMJD6, LRRC8C, MISO1,
BRICD5, SLC26A9, DAZAP2, ZC3HAV1

Low expression (487):
STON1, DNAH2, NUPR1, CSHL1, UGT3A1, MYOD1, BRDT, C1QTNF2, PNRC2, POU5F1, WDR86, UQCRQ, KCNH6, PPIC, PRPH2, SYNPO, TFAP2D, DAPP1, C1orf21, FJX1, PCDHGA10, FZD4, AMER3, RNF2, DNMT3L,
LOC152586, SRMS, PPEF2, COL8A1, CTXN2, FANCB, COL9A3, PLAC1, FZD2, C16orf78, HOOK1, AEBP1, MMS19, PRG2, ID3, USP18, CRIP1, SLC1A3, TPM3, KDM6A, TXN2, MSR1, CEBPE, POLQ, CDC42EP4,
MPZL3, ID2, SESTD1, GRIK5, COMMD3-BMI1, DUSP2, ZC3H12B, DNAI3, LINGO2, NFKBIL1, PLIN2, C12orf56, TMEM176B, PRR9, UNK, XBP1, AKT2, FSD2, RAMP2, RNF186, GATA3, RPS10, TREM1, OR4C45, IGSF8,
GLCE, TNFAIP2, OMP, FRAS1, HNF4G, PPEF1, RBPMS, SUSD1, ADAM17, ZW10, HSPA12B, FAT4, MMP21, ZNF667, CCL5, SH3RF3, TTC14, MAP3K19, SLC25A44, DAPK2, RRAS2, PCDHGA12, LTF, PDGFRA, OR1S1,
MANSC4, CDH11, NOS3, LAMA4, BCL11A, NR4A1, POGLUT2, MED7, TMEM171, PLCB3, OR56A4, PSAPL1, COL25A1, OR6A2, CD19, IGFBPL1, CYP17A1, RHBDF1, MMP16, NCOR1, DUSP13B, C1QB, RFX3, SEBOX, CIMIP2B,
C3AR1, ARL4A, FBXL16, DOCK7, BTG3, CD46, DNAAF6, RAD51D, ZSWIM3, CXADR, KCNG3, SLC6A6, HYAL1, BEX4, TICAM1, SYT1, NEURL4, CCDC15, PLEKHM1, GTF2I, MESP2, CHRM4, HECA, FBXL19, BPIFB4,
WNT5A, TRPC4, ADAM10, CBY1, PCDHGA11, SRSF11, DENND10, HOXA9, CNOT8, SEMA3G, TMEM64, SPNS3, FOXL1, TNFRSF19, NUP153, B3GNT2, BPIFA1, FOS, FBXW4, GABPB2, CSF3R, FAM219B, USP12, KRT6B, SLPI,
RFX2, SLC6A20, ANKS4B, PPP1R10, TCP11L2, ADAMTSL1, CRABP2, GAS2L1, CCDC134, UBTD2, NT5DC3, GSTM1, UPF1, PCGF1, CHRNE, ASXL3, KLF4, MYCBPAP, SMPD2, MEIOC, C10orf71, FBXL6, DPT, EIF4ENIF1, HEMGN,
TMEM53, LHFPL2, KAT8, NFATC2IP, TENT2, SSH2, CAPSL, RAD51AP1, ZDHHC23, PCDHGA3, PRF1, PTS, TMEM38A, RPL30, DPPA2, FCGRT, C1QA, AP1S3, CAMKK2, POF1B, PCSK4, TIPE1, THAP2, SLC35D1, STAG3,
VAMP2, RGL3, PAXX, KLF6, CHRM1, STRA6, C1QC, SHOC1, GTF2A2, DAPL1, TOE1, ACKR2, OR51D1, XCL1, TLR9, XYLT2, SOX4, CCND1, NT5E, SLC6A7, PLEKHG2, SLC6A19, CNKSR2, PAMR1, IGFBP3,
TPH2, SP4, VWA3A, RAG1, NPAS2, UTP15, C3orf52, D2HGDH, GPX8, LHFPL1, TTPA, NPY, IP6K2, ATG9B, DCAF7, BSX, GRB7, ARNT, ENO4, SMAGP, AUTS2, RIN1, IL16, THUMPD1, FAM181B,
OR13J1, PDE4B, TNFSF13, ULBP1, KLHL5, MORN1, CABP5, ANO2, SACK1E, SCN7A, PHEX, IGSF1, SLC35A1, FBLIM1, NFIX, AGAP2, COL9A2, SEL1L3, DYRK2, SLC1A5, TMEM144, KHSRP, SMG7, RELN, SBF2,
C1QTNF4, GAP43, TRIML1, CXCL14, ENGASE, SNCA, CPNE5, ITGAE, CCT6B, DDX5, MYOM3, RTN4RL1, ABL1, FERRY3, MANSC1, SLC25A35, PHETA2, SOX6, CNOT6L, TMEM196, GPR153, NAV2, F11R, OR1Q1, CCDC106,
FADS1, CADM2, EPS8L1, CHD2, PPP1R16A, PPP1R9A, RELL1, LRRC8D, FRMD6, PROX1, CDK5R1, ARHGAP31, CLEC4G, RAB11FIP3, GTSF1L, CDH9, TAF6, NHERF4, PHYH, EPS8L3, CELF4, PDYN, TGFB1I1, GUCY1B1, TBC1D21,
SLC6A3, KANK1, AMELY, MEF2C, SGSM2, TOM1L1, KCTD12, CXCR4, PXMP2, FAAP100, FOXA1, GPR146, CWC15, NECAP2, SYT10, NACC1, CRTC3, CXorf66, MED1, PCDHA11, SMTN, GPR142, STAB1, SLC66A2, LDHA,
SAMD11, CEMIP, TNR, ZEB2, CNDP1, KCP, CMKLR2, BIK, RSPH3, FADS2, RTL4, CCDC117, XKR5, APOA5, OTX2, MPZL1, CST7, ASNSD1, NFIA, ABL2, MFGE8, DNAL4, MIDN, FXYD1, KIT,
ITPRIPL2, SFRP4, ANKUB1, VWDE, GPRIN1, TTLL6, RBFOX1, SLC9A5, COL1A2, CTSS, FBXL3, PCCA, NCF2, ODF2, GPR176, GPR161, PCDHA1, AP2A2, CTDSPL, MEIOB, FZD7, NTF3, OR1I1, SLC44A4, FSHR,
GRN, ARPP19, CPSF6, SH3KBP1, CBLL1, SERP1, BRIP1, COL4A1, MC3R, TMEM72, SLC14A2, GLRX2, CNTN5, DSCAML1, SUCLG2, TCFL5, PCDHA9, SLC66A1, EMP3, MEF2D, GSX1, PCDHGA1, CD37, MIXL1, BICDL2,
CD80, FAM217A, CNTLN, UBE2K, WNT9A, MDK, LURAP1, P2RX2, FCGR2B, CPNE2, SLC35D4, PARD6B, STOML3, SBK3, PPFIBP1, SETBP1, ARHGEF7, AMZ1, C1S, GTF3C4, RXRG, PKIA, FOSB, SPATA24, ACVR2A,
GOT1L1, MINDY4, OR10Q1, VANGL2, MED13, SH3BP2, PTH2R, METTL3, GJB2, PKP4, FCGR2A, IL20RA

Gene list: intermediate stratum of r2Tr
